Organism: Homo sapiens
Source: miEAA, NPInter mature

microRNAs (5):
hsa-miR-125a-3p, hsa-miR-138-2-3p, hsa-miR-33a-3p, hsa-miR-33b-3p, hsa-miR-93-3p

microRNA set: AC073150.6
